Hepatic Veno-Occlusive Disease
Homo sapiens, Harmonizome dataset CTD Gene-Disease Associations

Link: http://ctdbase.org/detail.go?type=disease&acc=MESH:D006504
Set type: disease
Association: gene-disease associations by manual literature curation
Measurement: association by literature curation

Genes (218):
CSF3, OCLN, TP53, CASP3, ABCC1, BCL2L1, CDKN1A, IL6, BCL2, PARP1, F3, BAX, VEGFA, ABCB1, TNF, VCAM1, AKT1, TYMS, CASP8, H2AX, SOD2, TGFB1, CDK2, IGFBP3, IL1B,
SERPINE1, MYC, GSTP1, FASLG, ERBB2, CDKN1B, HMOX1, ABCC2, GSTM1, PRC1, JUN, RELA, BIRC5, MCL1, CAT, TNFSF10, CD44, CXCL8, PCNA, EGR1, APEX1, CASP9, NOS2, BIRC2, CYP3A4,
FOS, GADD45A, MAPK3, CCL2, MAPK1, VDR, EIF4EBP1, ARHGDIB, RB1, MGMT, CCND1, PRKCD, MPO, IGF1, TFPI2, CTSL, DDIT3, CDK1, BIRC3, KLF6, SPARC, NOS3, IL4, NQO1, LAMC2,
TOP2A, THBS1, TYMP, VIM, NPPB, RRM2, MDM2, ABCG2, PTGS2, CCNE1, E2F1, PMP22, HIF1A, TFAP2A, LCN2, ICAM1, BTG2, FAS, IFNG, TRIM2, S100A4, TP53I3, CXCL12, TNFRSF10B, CYP1A2,
F2, AURKA, NFKBIA, SRM, ALAD, TIMP1, MAPK8, SLC3A2, IGFBP5, TNFSF9, MMP1, AXL, IL18, PTEN, TFPI, BAD, PDGFB, NR3C1, STAT1, TIMP3, MUCL1, RAD51, FHL1, XIAP, SDC1,
TAP1, IL10, CYP3A5, CCND3, CXCL10, CHEK2, EDNRB, IL1A, EGF, HERPUD1, CCNA2, TXNRD1, CHEK1, THBD, CSF2, C3, PMAIP1, CSF1, AGT, MSH2, BSCL2, DCN, FOSL1, RPS6KB1, AR,
EGFR, SLC22A5, EMP2, FOXO1, MT2A, MTOR, ITPR1, NRP1, SRGN, CASP7, NFKB1, NGF, PRLR, PIGA, ALAS1, CDKN2A, FKBP5, SORT1, PLAT, TUBA4A, HSPA5, ACKR3, CCNB1, S100A9, PRNP,
PPARD, PROCR, NR1I2, KYNU, CEBPB, CYP27B1, CYCS, BNIP3, HMGA2, TNFSF11, OSBPL10, ALDH1A1, POSTN, C1QA, S100P, GAMT, DUSP10, TNFRSF11B, EPO, BBC3, ANXA2, NFE2L2, ID3, RFC3, CYP1A1,
STAT3, GSTA1, ATP7A, CCNG1, IL2, ID1, CEACAM1, IRS1, DNMT1, KRT8, REL, EDN1, BID, CCNB2, VCAN, DUSP4, BUB3, RGS16
